peptidyl-aspartic acid 3-dioxygenase activity
Rattus norvegicus, Gene Ontology annotations

Catalysis of the reaction: protein L-aspartate + 2-oxoglutarate + O2 = protein 3-hydroxy-L-aspartate + succinate + CO2.

Identifier: GO:0062101
Synonyms: peptide-aspartate beta-dioxygenase activity
Parent terms: is a 2-oxoglutarate-dependent dioxygenase activity; is a catalytic activity, acting on a protein
Aspect: molecular function
Evidence codes: IEA electronic annotation; ISO sequence orthology

Genes annotated directly (2):
- Asph (aspartate-beta-hydroxylase): enables, IEA; ISO
- Hif1an (hypoxia inducible factor 1 subunit alpha inhibitor): enables, IEA; ISO
